Compound: PD231966
Species: Homo sapiens
Database: Probes & Drugs

Targets (12):
- HPGD (15-hydroxyprostaglandin dehydrogenase): biochemical pActivity 4.85
- HSD17B10 (hydroxysteroid 17-beta dehydrogenase 10): biochemical pActivity 4.6
- MEN1 (menin 1): biochemical pActivity 4.55
- TGR: biochemical pActivity 4.45
- TDP1 (tyrosyl-DNA phosphodiesterase 1): biochemical pActivity 4.75
- ALOX15 (arachidonate 15-lipoxygenase): biochemical pActivity 4.6
- MAPT (microtubule associated protein tau): biochemical pActivity 4.82
- KMT2A (lysine methyltransferase 2A): biochemical pActivity 4.55
- KDM4E (lysine demethylase 4E): biochemical pActivity 5.8
- GAA (alpha glucosidase): biochemical pActivity 4.45
- ALDH1A1 (aldehyde dehydrogenase 1 family member A1): biochemical pActivity 4.85
- FFP: biochemical pActivity 4.5
